Organism: Mus musculus
Source: Alliance of Genome Resources curated wild-type expression
Aspect: anatomical structure

Genes expressed here (2):
- Akr1c18 (aldo-keto reductase family 1, member C18): (TS28, immunohistochemistry) PMID:25774556
- Thrb (thyroid hormone receptor beta): (TS28, knock-in reporter) PMID:25774556

Structure: adrenal gland X zone
Identifier: EMAPA:36784
Parent terms: part of adrenal gland
